Set: igm immunoglobulin complex, circulating
Species: Homo sapiens
Database: Harmonizome dataset COMPARTMENTS Curated Protein Localization Evidence Scores
Description: A polymer of five or six IgM core units each composed of two identical immunoglobulin heavy chains of the IgM isotype and two identical immunoglobulin light chains, held together by disulfide bonds; the individual IgM core units are held together via disulfide bonds with a single J chain polypeptide acting as a bridge between two of the polymeric units. Circulating IgM is present in the extracellular space, in mucosal areas or other tissues, or in the blood or lymph. (Gene Ontology, GO_0071754)
Set type: cellular component
Association: protein-cellular component associations by integrating evidence from manual literature curation
Measurement: association by literature curation

Genes (3):
- JCHAIN (joining chain of multimeric IgA and IgM)
- IGHM (immunoglobulin heavy constant mu)
- IGKV3-20 (immunoglobulin kappa variable 3-20)
